HC-056456
Homo sapiens, Probes & Drugs

Targets (22):
- ALDH1A1 (aldehyde dehydrogenase 1 family member A1): biochemical pActivity 6.55
- CATSPER1 (cation channel sperm associated 1): blocker; biochemical pActivity 4.7
- DUSP3 (dual specificity phosphatase 3): biochemical pActivity 5.13
- FBXO3 (F-box protein 3): biochemical pActivity 5.4
- FFP: biochemical pActivity 4.5
- HPGD (15-hydroxyprostaglandin dehydrogenase): biochemical pActivity 4.9
- HSD17B10 (hydroxysteroid 17-beta dehydrogenase 10): biochemical pActivity 6.2
- HSP90AA1 (heat shock protein 90 alpha family class A member 1): biochemical pActivity 5.46
- HTT (huntingtin): biochemical pActivity 5.25
- KDM4E (lysine demethylase 4E): biochemical pActivity 4.4
- KMT2A (lysine methyltransferase 2A): biochemical pActivity 4.45
- LMNA (lamin A/C): biochemical pActivity 7.8
- MAPK1 (mitogen-activated protein kinase 1): biochemical pActivity 5.5
- MAPT (microtubule associated protein tau): biochemical pActivity 4.47
- NPSR1 (neuropeptide S receptor 1): biochemical pActivity 5.3
- PF3D7_1443900: biochemical pActivity 5.66
- PTPN22 (protein tyrosine phosphatase non-receptor type 22): biochemical pActivity 5.62
- PTPN7 (protein tyrosine phosphatase non-receptor type 7): biochemical pActivity 5.35
- RORC (RAR related orphan receptor C): biochemical pActivity 4.95
- TGR: biochemical pActivity 7.2
- TP53 (tumor protein p53): biochemical pActivity 4.5
- TPX-1: biochemical pActivity 5.83
